Organism: Homo sapiens
Source: miEAA, NPInter mature

microRNAs (21):
hsa-miR-1236-3p hsa-miR-132-3p hsa-miR-139-3p hsa-miR-144-3p hsa-miR-181a-3p hsa-miR-181b-5p hsa-miR-181c-3p hsa-miR-181d-5p hsa-miR-187-3p hsa-miR-200b-3p hsa-miR-212-3p hsa-miR-24-2-5p hsa-miR-302a-3p hsa-miR-376c-3p hsa-miR-4262 hsa-miR-4288 hsa-miR-452-3p hsa-miR-466 hsa-miR-543 hsa-miR-551b-3p hsa-miR-632

microRNA set: CBLL1
